GO term: methyltransferase activity
Species: Arabidopsis thaliana
Database: Gene Ontology annotations
Description: Catalysis of the transfer of a methyl group to an acceptor molecule.
Identifier: GO:0008168
Parent terms: is a transferase activity, transferring one-carbon groups
Child terms with annotated genes: C-methyltransferase activity (14); N-methyltransferase activity (90); O-methyltransferase activity (47); S-methyltransferase activity (10); RNA methyltransferase activity (76); protein methyltransferase activity (95); S-adenosylmethionine-dependent methyltransferase activity (234); DNA-methyltransferase activity (10); 5,10-methylenetetrahydrofolate-dependent methyltransferase activity (3); indole acetic acid carboxyl methyltransferase activity (1); gibberellin A9 carboxyl methyltransferase activity (1); gibberellin A4 carboxyl methyltransferase activity (1); thiocyanate methyltransferase activity (1); 2-methyl-6-geranylgeranyl-1,4-benzoquinol methyltransferase activity (1); indole-3-acetate carboxyl methyltransferase activity (1)
Aspect: molecular function
Evidence codes: IBA biological aspect of ancestor; IDA direct assay; IEA electronic annotation; IMP mutant phenotype; ISS sequence or structural similarity; TAS traceable author statement

Genes annotated directly (12):
- AT1G45231 (S-adenosyl-L-methionine-dependent methyltransferases superfamily protein): enables, IDA PMID:28495891; IEA
- AT3G53140 (O-methyltransferase family protein): enables, IDA PMID:28533213; IEA
- AT5G37970 (S-adenosyl-L-methionine-dependent methyltransferase superfamily protein): enables, IDA PMID:41491070; IEA
- AT5G37990 (S-adenosyl-L-methionine-dependent methyltransferase superfamily protein): enables, IDA PMID:41491070; IEA
- AT5G38020 (S-adenosyl-L-methionine-dependent methyltransferases superfamily protein): enables, IDA PMID:41491070; IEA
- IGMT1 (O-methyltransferase family protein): enables, IDA PMID:21317374; IEA
- IGMT2 (O-methyltransferase family protein): enables, IDA PMID:21317374; IEA
- MET1 (methyltransferase 1): enables, TAS PMID:8662558; IEA
- NAMT1 (S-adenosyl-L-methionine-dependent methyltransferases superfamily protein): enables, IMP PMID:30055263; IEA
- SUVH6 (SU(VAR)3-9 homolog 6): enables, IDA PMID:15014946
- TSD2 (S-adenosyl-L-methionine-dependent methyltransferases superfamily protein): enables, IMP PMID:17425712; IEA
- XPL1 (S-adenosyl-L-methionine-dependent methyltransferases superfamily protein): enables, ISS PMID:11115895

Genes annotated directly: enables, IEA (138):
AGL26, AR401, AT1G04430, AT1G06560, AT1G15125, AT1G19430, AT1G26850, AT1G29470, AT1G29790, AT1G30545, AT1G30550, AT1G31850, AT1G33030, AT1G33170, AT1G45110, AT1G50000, AT1G51990, AT1G54310, AT1G54650, AT1G62900, AT1G63140, AT1G64600, AT1G66690, AT1G66720, AT1G68040,
AT1G77260, AT1G77520, AT1G77530, AT2G14060, AT2G19870, AT2G22400, AT2G34300, AT2G39750, AT2G40280, AT2G43200, AT2G45750, AT3G05390, AT3G10200, AT3G13180, AT3G13440, AT3G21950, AT3G23300, AT3G25470, AT3G27230, AT3G28460, AT3G44840, AT3G44870, AT3G49720, AT3G51070, AT3G56080,
AT3G58470, AT4G00750, AT4G01240, AT4G01880, AT4G02405, AT4G08990, AT4G10440, AT4G14360, AT4G18030, AT4G25730, AT4G26460, AT4G26600, AT4G28830, AT4G31790, AT4G35150, AT4G35160, AT4G36470, AT4G40000, AT5G01230, AT5G04060, AT5G04380, AT5G05570, AT5G06050, AT5G10605, AT5G10620,
AT5G10910, AT5G13830, AT5G14430, AT5G15390, AT5G26180, AT5G37170, AT5G38100, AT5G38780, AT5G40530, AT5G40830, AT5G42760, AT5G51130, AT5G52490, AT5G53810, AT5G57300, AT5G64030, AT5G64150, AT5G66180, AT5G66430, ATXR2, BSMT1, CGR3, CMT1, CMT2, CMT3,
DMT2, DNMT2, DRM1, DRM2, EFS, EMB1691, ERD3, FAMT, FIB1, FIB2, FIO1, GAMT1, GAMT2, HMT-1, HMT2, HMT3, IAMT1, IGMT3, IGMT4, IGMT5, JMT, MEE57, MMT, OLI2, OMT1,
PRMT7, PXMT1, QUA3, QUL1, QUL2, SBI1, SDG25, SKB1, SMT1, SMT2, SMT3, TRM10, UPM1

Genes annotated directly: enables, IEA; IBA (5):
G-TMT, TRM11, AT1G19340, AT5G44450, MENG

Genes annotated directly: enables, IBA (8):
MTA, AT3G23470, AT1G78140, CHLM, AT1G69526, AT1G69520, AT3G23480, AT2G41040

Further genes annotated to more specific terms (173):
APG1, ASHH1, ASHH3, ASHH4, ASHR2, AT1G01920, AT1G04900, AT1G08125, AT1G16445, AT1G22800, AT1G24480, AT1G24610, AT1G24735, AT1G27930, AT1G36310, AT1G55450, AT1G55790, AT1G55800, AT1G55803, AT1G60230, AT1G63240, AT1G63855, AT1G67330, AT1G69523, AT1G71690,
AT1G73600, AT1G79915, AT2G11045, AT2G16030, AT2G21550, AT2G26200, AT2G26680, AT2G26810, AT2G28450, AT2G31740, AT2G32160, AT2G32170, AT2G39670, AT2G41380, AT2G43320, AT3G01660, AT3G02320, AT3G07670, AT3G15530, AT3G17365, AT3G19630, AT3G20650, AT3G21300, AT3G27180, AT3G28700,
AT3G47170, AT3G50850, AT3G52210, AT3G53400, AT3G54150, AT3G55080, AT3G56120, AT3G56330, AT3G56570, AT3G57000, AT3G60910, AT3G61210, AT3G62000, AT4G04670, AT4G13330, AT4G14000, AT4G15520, AT4G17590, AT4G17610, AT4G20920, AT4G22530, AT4G24805, AT4G26220, AT4G26485, AT4G26730,
AT4G27340, AT4G29590, AT4G35987, AT4G38020, AT5G01710, AT5G02645, AT5G04610, AT5G07080, AT5G10830, AT5G14530, AT5G14600, AT5G15810, AT5G17660, AT5G24840, AT5G25030, AT5G44170, AT5G44590, AT5G44600, AT5G47150, AT5G47160, AT5G49560, AT5G50110, AT5G53920, AT5G54400, AT5G56060,
AT5G56075, AT5G63100, AT5G65860, ATMS1, ATSTE14B, ATX1, ATX2, ATXR5, ATXR6, CCOAMT, CCoAOMT1, CLF, COQ3, CPUORF47, DIM1A, DIM1B, EMB2016, GXM2, GXM3, GXMT1, HEN1, HOL1, HOL2, HOL3, JMJ14,
JMJD5, LDL1, LDL2, LSMT-L, MEA, MS2, MS3, OMTF3, PFC1, PIMT1, PIMT2, PLMT, PMEAMT, PRMT10, PRMT11, PRMT1A, PRMT3, PRMT4A, PRMT4B, PRMT6, PTAC14, RID2, SDG14, SDG16, SDG2,
SDG20, SDG21, SDG29, SDG37, SDG38, SDG4, SDG40, STE14A, SUVH2, SUVH3, SUVH4, SUVH5, SUVH7, SUVH9, SUVR1, SUVR2, SUVR4, SUVR5, SWN, THY-1, THY-2, TSM1, WDR5a
